Alces alces alces: curated Gene Ontology annotations
Source: UniProt-GOA
Evidence codes: ISS sequence or structural similarity

mitochondrial inner membrane (cellular component, GO:0005743)
- MT-CYB (Cytochrome b): located in, ISS

plasma membrane (cellular component, GO:0005886)
- MC1R (Melanocyte-stimulating hormone receptor): located in, ISS
